# primary autosomal recessive microcephaly 25

Organism: Xenopus laevis
Source: Alliance of Genome Resources disease annotations
Evidence codes: IEA electronic annotation

A primary autosomal recessive microcephaly that has material basis in homozygous mutation in the MAP11 gene on chromosome 7q22.

Associated genes (2):
- trappc14.S (trafficking protein particle complex subunit 14 S homeolog): implicated via orthology, IEA based on TRAPPC14 (Hsa)
- trappc14.L (trafficking protein particle complex subunit 14 L homeolog): implicated via orthology, IEA based on TRAPPC14 (Hsa)

Identifier: DOID:0051036
Synonyms: MCPH25
Parent terms: is a autosomal recessive primary microcephaly
